Organism: Homo sapiens
Source: Enrichr library PhenGenI Association 2021
Set type: genes mapped to variants associated with a trait
Resource: https://www.ncbi.nlm.nih.gov/gap/phegeni

Genes (9):
GTF2H4 HSPA1L TAP2 HLA-DQB2 NCR3 NOTCH4 BTNL2 TNXB HLA-DOB

Set: Complement C4
